# ACF complex

Organism: Rattus norvegicus
Source: Gene Ontology annotations
Aspect: cellular component
Evidence codes: IEA electronic annotation; ISO sequence orthology

An ISWI complex that contains an ATPase subunit of the ISWI family (SNF2H in mammals, Isw2 in S. cerevisiae), an ACF1 homolog, and generally no other subunits, though Xenopus is an exception with a third non-conserved subunit. ACF plays roles in regulation of RNA polymerase II transcription and in DNA replication and repair.

Genes annotated directly (2):
- Baz1a (bromodomain adjacent to zinc finger domain, 1A): part of, ISO
- Smarca5 (SNF2 related chromatin remodeling ATPase 5): part of, IEA; ISO

Identifier: GO:0016590
Synonyms: ATP-utilizing chromatin assembly and remodeling factor complex
Parent terms: is a ISWI-type complex
